LINC02724
Homo sapiens, Enrichr library lncHUB lncRNA Co-Expression

Set type: genes whose expression correlates most with the named gene across public RNA-seq samples
Resource: https://amp.pharm.mssm.edu/lnchub/

Genes (100):
ABCC4, ACAD8, ADPRM, ADRB1, ALDH1A3, ANO7, ARHGAP6, ARHGEF26, ARHGEF6, ASTN2, ATP6V0E2, BAALC, BBS4, BEND4, C1QTNF9B, CAB39L, CAMK1, CAMKK2, CERS1, CHRM1, CHRNA2, CPNE4, CREB3L4, DHRS7, DIP2A,
ENDOD1, FAAH, FAM13C, FYRD1, GDF1, GFAP, GOLM1, HEPACAM, HEPN1, HOXB13, KCND3, KCNN2, KIF5C, KLK3, KLK4, LY6G5C, MAGEH1, MESP1, MIPEP, MLC1, MPI, NAAA, NCAPD3, NFIX, NKX3-1,
NLRP8, NWD1, OGG1, OR51E2, PABPC1L2A, PABPC1L2B, PCNX4, PDLIM5, PLPPR2, PNPLA7, POMT1, PPM1K, PPP3CA, PPP5D1P, PRAC1, PRAC2, RAB39B, RDH11, RFX4, RNF157, RNF41, RPS6KC1, RWDD2A, SEC22C, SIM2,
SLC30A4, SLC45A3, SLC4A4, SMOX, SMS, SPDEF, STARD3NL, STEAP2, TAOK3, TECPR1, TLCD5, TMEFF2, TMEM121B, TMPRSS2, TMSB15A, TRIM36, TRIM68, TRPM4, TRPM8, TRPV6, TSC22D4, TXNDC16, VPS26B, ZNF350, ZNF613
